Organism: Xenopus tropicalis
Source: Gene Ontology annotations
Aspect: biological process
Evidence codes: IEA electronic annotation

Genes annotated directly: acts upstream of or within, IEA (4):
ncapd3, ttk, espl1, wapl

Further genes annotated to more specific terms (98):
mei4, cenpe, kif23, syce3, msh5, ska3, LOC116408313, LOC100494653, cul3, ncaph, psmc3ip, knstrn, arhgef10, sgo2p, kif11, kif3b, tpx2, ncapg2, znf207, map10, cenpf, cdca8, tex15, cenpk, bccip,
seh1l, ran, ankrd53, prc1, kif4a, kif20b, rnf212, klhl22, phf13, ncapd2, ska1, mapre1, abraxas2, abraxas1, hormad1, ncapg, nsl1, ccnb1, ndc80, sgo2, syce1, kif21b, mad1l1, XB5905938, six6os1,
majin, spata22, smc4, nusap1, tex14, cdca9, ncaph2, cenpc, spdl1, top2a, clasp1, racgap1, c4h1orf146, aurkb, trip13, terb2, rad50, mzt1, racgap1.2, spice1, map9, akap8l, kif27, kif21a, sycp1,
knl1, TGas113e22.1, eml4, sgo1, top2b, fancd2, tubg1, incenp, syce2, prc1.2, kif7, akap8, terb1, kash5, tex11, iho1, mis12, m1ap, ccnb1.2, rnf212b, kntc1, cenpi, champ1

GO term: nuclear chromosome segregation
The process in which genetic material, in the form of nuclear chromosomes, is organized into specific structures and then physically separated and apportioned to two or more sets. Nuclear chromosome segregation begins with the condensation of chromosomes, includes chromosome separation, and ends when chromosomes have completed movement to the spindle poles.
Identifier: GO:0098813
Parent terms: is a chromosome segregation
Child terms with annotated genes: sister chromatid segregation (60); meiotic chromosome segregation (31); spindle elongation (16); metaphase chromosome alignment (26)
